# alpha9-beta1 integrin-ADAM8 complex

Organism: Sus scrofa
Source: Gene Ontology annotations
Aspect: cellular component
Evidence codes: IEA electronic annotation

A protein complex that consists of an alpha9-beta1 integrin complex bound to the transmembrane metallopeptidase ADAM8.

Genes annotated directly (1):
- ITGB1 (integrin subunit beta 1): part of, IEA

Identifier: GO:0071133
Parent terms: is a plasma membrane protein complex
